Phenotype: Euthyroid multinodular goiter
Species: Homo sapiens
Database: Human Phenotype Ontology gene annotations
Identifier: HP:0000866
Synonyms: Euthyroid multinodular goitre
Parent terms: is a Euthyroid goiter

Genes with this phenotype in their diseases (3):
- DICER1 (dicer 1, ribonuclease III): Multinodular Goiter 1 (OMIM:138800)
- PRKAR1A (protein kinase cAMP-dependent type I regulatory subunit alpha): Carney complex (ORPHA:1359, frequent)
- PDE11A (phosphodiesterase 11A): Carney complex (ORPHA:1359, frequent)
